KCNJ11 (Homo sapiens): relations recorded in MSigDB transcription factor motif sets

KCNJ11 has its expression controlled by MAZ; MEF2A; SP3; TCF3; ZEB1.